GO term: NAD transmembrane transporter activity
Species: Caenorhabditis elegans
Database: Gene Ontology annotations
Description: Enables the transfer of NAD from one side of a membrane to the other.
Identifier: GO:0051724
Synonyms: NAD (oxidized) transporter activity; NAD (reduced) transporter activity; NAD+ transporter activity; NADH transporter activity; nicotinamide adenine dinucleotide transmembrane transporter activity; oxidized NAD transporter activity
Parent terms: is a adenine nucleotide transmembrane transporter activity
Aspect: molecular function
Evidence codes: IBA biological aspect of ancestor

Genes annotated directly (1):
- slc-25A51 (Solute carrier family 25 member 51): enables, IBA
